autosomal recessive nonsyndromic deafness 53
Caenorhabditis elegans, Alliance of Genome Resources disease annotations

An autosomal recessive nonsyndromic deafness that is characterized by prelingual onset with severe to profound, stable hearing loss and has material basis in mutation in the COL11A2 gene on chromosome 6p21.

Identifier: DOID:0110509
Synonyms: autosomal recessive deafness 53; AUTOSOMAL RECESSIVE NONSYNDROMIC HEARING LOSS 53; DFNB53
Parent terms: is a autosomal recessive nonsyndromic deafness
Evidence codes: IEA electronic annotation

Associated genes (1):
- col-121 (Nematode cuticle collagen N-terminal domain-containing protein): implicated via orthology, IEA based on COL11A2 (Hsa)
